Disease: hydrolethalus syndrome 1
Species: Danio rerio
Database: Alliance of Genome Resources disease annotations
Description: A hydrolethalus syndrome that has material basis in homozygous or compound heterozygous mutation in the HYLS1 gene on chromosome 11q24.2.
Identifier: DOID:0111355
Synonyms: HLS1; HYLS1-RELATED CONDITION
Parent terms: is a hydrolethalus syndrome
Evidence codes: IEA electronic annotation

Associated genes (1):
- hyls1 (HYLS1 centriolar and ciliogenesis associated): implicated via orthology, IEA based on HYLS1 (Hsa)
